myo-inositol transport
Mus musculus, Gene Ontology annotations

The directed movement of myo-inositol into, out of or within a cell, or between cells, by means of some agent such as a transporter or pore. Myo-inositol is 1,2,3,4,5/4,6-cyclohexanehexol, a growth factor for animals and microorganisms.

Identifier: GO:0015798
Synonyms: vitamin Bh transport
Parent terms: is a organic hydroxy compound transport
Aspect: biological process
Evidence codes: IBA biological aspect of ancestor; IEA electronic annotation; IMP mutant phenotype; ISO sequence orthology; ISS sequence or structural similarity

Genes annotated directly (4):
- Kcne2 (potassium voltage-gated channel, Isk-related subfamily, gene 2): involved in, IMP PMID:24595108
- Slc2a13 (solute carrier family 2 (facilitated glucose transporter), member 13): involved in, IBA; ISO; IEA
- Slc5a11 (solute carrier family 5 (sodium/glucose cotransporter), member 11): involved in, ISS; ISO; IEA
- Slc5a3 (solute carrier family 5 (inositol transporters), member 3): acts upstream of or within, IMP PMID:12582158; IMP PMID:16174787 | involved in, IEA
